COL11A1 (Homo sapiens): relations recorded in MSigDB transcription factor motif sets

COL11A1 has its expression controlled by HNF1A; LEF1; MAZ; MEIS1; TFAP4.